Transcription factor: TIGD5 (tigger transposable element derived 5)
Species: Homo sapiens
Database: ChEA3 tissue library, urinary
Content: genes co-expressed with the factor in samples of this tissue

Co-expressed genes (300):
TBL3, MBD3, ZNF282, CTU1, LRP3, HMX1, MAP3K10, ZNF787, CAPN15, SCAF1, ADAT3, MAPK8IP2, FBXL19, PAK4, DDX54, DUS3L, FASTK, IRF2BP1, AJM1, SMIM45, APC2, STK11, DHX37, NTN3, MNX1,
PRR7, ZNF574, FRAT1, FOXB1, TYSND1, SBF1, B3GALT6, ZNF598, LRFN3, SCRIB, ZNF646, ARHGDIA, FOXO3B, MAP1S, XRCC3, METRN, URB2, CPLANE2, LRFN1, ISL2, ABHD17A, GTPBP3, POLD1, RGS9BP, GNG13,
EPHA8, NOC2L, ATP1A3, PRR18, INSM1, LRRC47, P2RY11, GBX2, GJC2, POLRMT, NACC1, RP11-2C24.5, TBC1D10B, NUBP2, ALKBH4, TEDC1, TEX22, NELFB, DPF1, RBM42, TBPL2, ZNF703, KIF26A, PKN1, LRWD1,
INTS5, NOXO1, PKD1P6, TIMM29, FBXL14, PRR12, FZD9, ABHD8, RBM20, HPS6, TSEN54, E2F1, ZNF668, RP11-424C20.2, NXT1P1, ZNF687, DHX34, RP11-710M11.1, DNAAF5, FSCN2, TCAF1P1, GRIN3B, KRT18P17, TPRN, NBPF17P,
CERS1, ZC3H4, SLC25A1P3, TMEM250, AC002069.5, ATP13A2, EIF4A1P7, ADIPOR1P2, LMTK1, CHCHD2P6, FKBP4P6, EEF1A1P2, AC009299.5, GSC2, LRRC26, RPL4P5, ESRRAP1, TONSL, MTG2, FOXD1, CBX6, NLE1, KAZALD1, TLX3, GJD2,
PKNOX2, XRCC6P2, GBP1P1, AC129492.1, RSPH6A, TUBBP1, NPM1P14, TRIM11, PPP4C, AC037459.4, CC2D1A, CEP57L1P1, ZNF324, CTD-2033A16.2, DVL1, RPS2P52, TLX1, PANK4, HMGB1P48, HNRNPFP1, TNRC18, CASKIN1, PEX6, GEMIN4, FEM1AP2,
EDC3, AARS2, AC003006.7, RPL7AP73, TELO2, AC006538.4, E2F2, RP5-1107A17.2, LRRC14, MRM1, ADCK2, FAM90A14, RNPS1P1, FSCN1P1, KSR1P1, HSPA8P8, BTBD6, TSC22D4, SNAP47, SOCS7, ACTBP8, RP11-41L14.1, MEPCE, CSK, BICC1,
ZNF536, MED26, TMEM121, RPL7P54, ESPL1, MRPL4, RP11-90H3.1, TAS1R3, DNAJB5P1, HASPIN, AXIN1, UTF1, FBXW9, WIZ, OGFR, PRRC2A, PBX2P1, ZNF696, AMH, PROB1, CTD-2571E19.3, GAPDHP2, AC002310.11, WBP1LP6, BHLHA9,
CENPB, ZNF865, PKMYT1, CTB-33G10.1, NKX3-2, LLGL1, HMGB2P1, TTLL12, MAZ, CCDC166, MANEAL, RP11-627K11.1, AP5B1, TRABD, GRK6, AC002310.13, RP11-395C17.1, ARHGAP39, CICP20, ZNF807P, UFSP1, MYBBP1A, FAM90A5, CEP170B, PPP1R26P1,
SPRN, RPS2P6, AP000354.2, KRT18P8, PPP6R1, HCN2, AC093698.1, TWNK, TMEM201, INTS1, KMT2B, RHBDD3, RP11-561B11.1, C19orf73, FEV, JPH3, DAXX, KRT18P42, SENP3, AGAP3, RP11-296P7.4, RP3-469D22.1, DLK2, RPL9P18, RP11-578F21.10,
MIEF1, NKX2-4, HERC2P10, IRAK1, ESS2, RP11-227D13.2, PIEZO1P2, TUBB8P4, GGN, NHP2P2, DOHH, FCGR2A, RP11-125H8.1, TRIM28, CCT6P4, HCFC1, ASPNAT, MKNK2P1, AC127383.1, RPL5P7, ACTG1P16, RANGAP1, RPS2P45, YDJC, ZFP64,
DHX30, RP11-274J15.2, PRELID3BP6, METTL8P1, TRMT61A, REXO1, HNRNPCL3, RP6-186E3.1, TRMT2A, AC012354.8, TP73, KRT18P25, CDT1, ZXDA, RPL27AP5, WRNIP1, LONP1, DRD4, EGLN2, CTB-50L17.10, EFNA2, NBPF13P, RP11-261C10.8, DOT1L, POM121L3P
